GO term: regulation of membrane permeability
Species: Bos taurus
Database: Gene Ontology annotations
Description: Any process that modulates the frequency, rate or extent of the passage or uptake of molecules by a membrane.
Identifier: GO:0090559
Parent terms: is a regulation of biological quality
Child terms with annotated genes: regulation of mitochondrial membrane permeability (31); regulation of lysosomal membrane permeability (4); negative regulation of membrane permeability (9); positive regulation of membrane permeability (13)
Aspect: biological process
Evidence codes: IBA biological aspect of ancestor; IEA electronic annotation; ISS sequence or structural similarity

Genes annotated directly (3):
- CLDN3 (claudin 3): involved in, IEA
- F11R (F11 receptor): involved in, IBA; IEA
- TMIGD1 (transmembrane and immunoglobulin domain containing 1): involved in, IEA; ISS

Further genes annotated to more specific terms (37):
A0A3Q1ME66 ACAA2 ALKBH7 ATF2 BAK1 BCL2 BLOC1S2 BNIP3 CKMT1A F1MY67 GSK3B LAPTM4A LAPTM4B LAPTM5 LOC615277 LRRK2 MPV17L MUL1 MYLK3 NAIF1 NOL3 PMAIP1 PPIF RASIP1 RHOT1
RHOT2 SLC25A31 SLC25A4 SLC25A5 SLC25A6 SLC35F6 SPG7 STPG1 THEM4 TMEM102 TMEM14A VDAC2
